# GMEB2 (glucocorticoid modulatory element binding protein 2)

Organism: Homo sapiens
Source: ChEA3 tissue library, colon
Content: genes co-expressed with the factor in samples of this tissue

Co-expressed genes (300):
LSM14B, PYGO2, YTHDF1, CDC34, CSNK1G2, RBM10, CD2BP2, AXIN1, HIRA, GNB2, VPS26B, RP4-583P15.15, UPF1, NELFB, PRPF6, ADPRS, MAML1, STRN4, GID8, ATXN7L3, RPL19, SMG5, ZBED10P, NAP1L4, RPL27,
OGFR, CTBP1, RNF220, TCAP, RBM4, SEPTIN9, DHX34, PPP6R1, TATDN2, MBD3, ZNF316, RTF2, TEKTIP1, TCF3, RNF40, MRGBP, AKT1, OTUD5, UBN1, XPO6, POLG, EEFSEC, ENTR1, SKIC2, RBM38,
UCK1, CMTR1, NSUN5, BIN1, RFX1, DDX23, USP19, BTBD2, AC004985.12, DGKZ, KLF16, MTA2, SART1, INPPL1, RPL30, DNAJC5, DHRS13, DIAPH1, PTDSS2, B3GALT6, U2AF2, VPS16, PPP2R3B, RPL18, GRK6,
DAZAP1, TMED1, IMPDH1, UBXN6, CLCN7, SRRT, WDR5, MTCH1, TAF4, USP21, DXO, PYCR2, MLLT1, AKAP8, EDC4, RNF31, FZR1, IRF2BP1, SNRPB, FLII, TMEM86B, GIT1, TACC3, PATZ1, UBTF,
STX10, EIF3D, AAR2, PPP6R2, ALKBH4, SLC19A1, KHDRBS1, CPNE1, E2F1, SAMD1, ZNF202, KDM5C, ZNF598, GTPBP6, PLEKHM2, MARCHF9, RPS11, SEC24C, UBE2Q1, RPS10, RPS3, TGM1, RPS6KA4, RAB35, STK11,
RPS21, RPS2, ATXN7L2, EEF1A1, MRM3, RNF187, THAP11, PDRG1, AMDHD2, RRP36, KMT2B, PCP2, RPS12, STK35, RPS25, PIP4K2B, ZNF740, VPS4A, RPL11, KAT2A, GTF2F1, LSM10, MFSD12, FAM53B, TBC1D10B,
CAPN10, MTA1, PGD, MCRS1, UBE2Z, PPM1G, MTMR1, KCTD2, QSOX2, MEPCE, BRD9, DPP7, RANGAP1, BRD1, SCNN1D, SH3GL1P3, COTL1, HEXIM2, PEX5, CENPB, FBRSL1, RPL12, RABL6, GIGYF1, TOP1MT,
BAG6, BUD13, CNN2, TSPAN17, VCP, USP5, SBF1, SRSF9, SELENOO, NAXD, TNK2, KIAA2013, DENND4B, PSMD13, SUN2, USF2, ZNF746, RNF113A, CARS2, RETREG2, WDR6, FAAP100, REXO1, PPP2R5D, WDR82,
AC004967.7, FBL, TRAF2, RBM15B, ASXL1, BAHD1, EIF4HP2, AGAP3, OPRL1, TBC1D25, INTS1, MOGS, NADK, DVL1, TMEM250, RPS15A, SARS2, PHRF1, TAF7, ALKBH5, ARFGAP1, RPL31, PAF1, CHD4, WRAP73,
RPL7A, ZNF524, SSBP4, PIGQ, HDGF, NPRL3, TREX2, RPL14, RPS17, NPHP4, RPL10, ZCCHC3, AGER, TBC1D9B, RALY, TSEN34, RPL24, RCC1L, IP6K1, GPKOW, PHC2, RPL13A, CSK, ZMYND19, HNRNPF,
PANX2, RAB11FIP3, EFTUD2, PPP5C, RP11-343C2.11, PBX2, BRAT1, XKR8, RPS27A, FAU, UBA1, SPOUT1, MAN1B1, AC083899.3, PSMA7, RCC2, LFNG, GSK3A, EML3, AC012358.4, EEF1D, TENT4A, AC002398.9, MAFG, MBOAT7,
RPA2, BOD1, THOC6, FARSA, FAM89B, TKT, SS18L1, AHCY, AFG2B, ZNF335, DOC2GP, KLHL22, MMS19, RPL29, CRTC1, PPP1R26, AP3D1, EIF4H, ABHD16B, ANAPC2, SLX9, ELAVL1, TEX22, MAP2K7, TRIM11
